Relations of Homo sapiens IFNA10 in MSigDB transcription factor motif sets, through Pathway Commons

IFNA10 has its expression controlled by FOXI1; FOXJ1; FOXJ2; FOXL1.